# gene silencing by miRNA (GO:0035195)

Organism: Caenorhabditis elegans
Source: WormEnrichr library GO Biological Process GeneRIF Predicted zscore
Set type: genes predicted for the term from their co-expression with genes already linked to it

Genes (200):
dpy-28, W04A8.6, Y42H9AR.4, cyk-4, aspm-1, C50F2.2, inx-3, isw-1, plk-1, dsh-2, evl-14, citk-1, tam-1, chdp-1, spt-5, xpo-1, hsr-9, sam-10, npp-8, pole-1, set-21, vab-1, C32D5.10, dog-1, hmp-2,
pqe-1, gldr-2, ergo-1, mtm-3, mes-4, pqn-20, rif-1.1, bet-2, gei-4, capg-1, spat-3, hcf-1, src-1, snpc-4, htz-1, csk-1, cbp-1, zyg-9, gsox-1, teg-4, npp-21, tim-1, orc-4, mcd-1, Y53F4B.9,
pqn-59, nucl-1, mes-3, jhdm-1, snrp-200, sftb-1, mep-1, hcp-1, smk-1, sup-17, atm-1, cdt-2, hrpu-1, swsn-1, gon-4, unc-40, hrpa-1, kle-2, ddx-15, arid-1, top-2, sin-3, usp-48, sdc-1, mcm-4,
ctr-9, panl-3, let-711, sumv-1, npp-7, rsa-2, F53H1.4, icp-1, hel-1, swsn-6, adr-1, prp-8, C50B6.3, mat-1, smgl-2, let-418, Y119C1A.1, ced-9, edc-4, egl-27, clsp-1, ccar-1, hrpr-1, C35E7.5, apc-17,
athp-2, sys-1, emb-5, pis-1, npp-3, apc-1, set-2, trr-1, F12F6.1, phf-10, scc-1, cdc-25.2, hcp-4, let-526, cdc-5L, jmjd-2, cnk-1, athp-1, cdl-1, dnsn-1, nrd-1, gei-6, ulp-2, lem-4, pola-1,
cya-1, tlk-1, pig-1, lex-1, apr-1, taf-2, scc-3, ced-4, mcm-7, nefr-1, rad-54.L2, ubr-5, bltp-2, let-502, Y48G1C.8, swsn-7, unc-71, lat-1, lin-54, ama-1, mig-14, rgr-1, asd-1, mcm-10, sur-2,
ppm-1.D, lin-13, mel-11, hcp-6, attf-2, ccr-4, math-33, ani-1, wnk-1, set-16, mel-28, rbm-26, taf-1, lin-36, smrd-1, him-1, npp-10, fcd-2, sop-3, sas-4, tres-1, npp-14, bmk-1, brf-1, swsn-4,
Y77E11A.7, efl-1, citk-2, thoc-2, zen-4, pbrm-1, sas-1, nfi-1, rha-1, pcmd-1, coh-1, tebp-1, klp-19, swsn-2.2, smc-4, pqn-87, mcm-2, hmp-1, smc-3, spr-5, ifet-1, cnt-2, dpy-26, npp-6, spdl-1
